# INSM1 (INSM transcriptional repressor 1)

Organism: Homo sapiens
Source: ChEA3 tissue library, upper GI
Content: genes co-expressed with the factor in samples of this tissue

Co-expressed genes (300):
NKX2-2, TTR, HEPACAM2, GHRL, ACSL1, RP11-603J24.7, HELT, RP11-366M4.15, CLUHP4, PRKCG, UCN3, HINT1P1, BP-2168N6.3, TMIGD1, TSEN15P1, TIMM8AP1, SLC38A8, RPS20P5, RPL21P66, RPL23AP89, SIGLEC15, JTBP1, RPL12P25, DEPP1, RP11-170N16.1,
RP11-438J1.1, RP11-211A18.1, CFC1, CTA-242H14.1, AC019129.1, CCL19, NEUROD1, ARHGEF39, C12orf42, AC006548.19, IGFBPL1, BTBD17, BTG2, CTD-2267D19.4, RP11-69M1.4, VWA5B2, C1orf105, ABCC11, HNRNPA1P76, SLC35F3, EGF, RP11-1070A24.1, RFX6, MORF4L1P1, ARX,
NPAS4, HMGN2P17, AC105402.3, RPL34P33, C12orf75, SPRY2, GPR160, PPP4R4, ISL1, ASAH1, RP11-481K16.2, MRM1, EGR4, CLU, NPHP4, RP11-19N8.2, VTN, POU3F2, PPP1R1A, PCSK2, RP4-620F22.3, DNAJA4, LINGO2, CPE, PNPT1P1,
RNF8, PGAM2, TBL1X, SDHAF2, SSTR3, KRT8P30, RPL39P34, ABCC8, FBXO2, CTD-2666L21.3, RP3-520B18.1, C16orf86, BHMT, RPS26P15, HSPA6, RP11-368J21.3, FOXA2, CNNM1, NFE2L3P1, SMC1B, MBD4, KCNH6, TSPYL2, YPEL5, MT1F,
CLCNKA, RP11-288H12.3, C12orf76, PROX1, TMEM38A, SCN3A, QPCT, SERTAD4BP, RP11-111F16.2, TEX22, ALDH1A1, HOXB8, SCGN, PDLIM4, ADCY1, GPR18, MSI1, SEC11C, MAP3K4, RP4-814D15.2, CPN1, FFAR3, PHGR1, BFSP1, PANX1,
CTDNEP1, PDE8B, IRX5, SYT7, ZNF844, RP11-680H20.1, RPL21P38, DSCAML1, RCBTB1, MOB1B, CHGA, RPL7L1P10, AC073410.1, CALY, HSPA8P5, PRR22, SGCZ, ECI1, GLUD2, LVRN, DND1P1, CHGB, RGS17, CRACDL, DPH6,
AL365181.1, BBS7, SSR4, CECR2, WDR91, RPL7AP60, SP4, TCF24, SGPL1, IL34, IP6K2, HNRNPA1P41, CXXC5, MTHFSD, MAPK8, RP5-862P8.2, TRPT1, TMEM200B, TMEM161A, PLEKHB1, RTN4R, TTC1, SCG3, SEPTIN5, ZNF282,
DMRTC1B, PRSS16, ANKRD34B, ACOT4, RPL35AP3, AARS2, KLHL32, RP11-555K12.2, NSUN5P2, ACOT7, MFSD6L, C19orf73, NDUFAB1, PTPN2P1, CCNJL, SIK3, FAM221A, SEZ6L, DUTP3, PHF20, RHOT1P3, SIRPD, PMCHL2, NPC1L1, SPRTN,
OR14C36, PRDX2P1, CEP126, NR4A1, LLNLF-173C4.2, RTN3P1, SNX17, PCDHA3, AC006994.3, LAX1, C8orf89, CNGA3, APOBEC3H, ST13P18, MSH4, PCSK1N, DMRT1, CTD-3105H18.4, AC073072.7, ELF5, WDR48, RP11-24H1.1, APOA1, FGF14, HSPA8P18,
CARTPT, MFSD6, WSB1, EML5, RPS15AP6, CD200, PTPRN, ATF3, RP11-1264N5.1, TRAPPC4, RP11-175B9.2, DRGX, AL596220.1, POU3F3, TMEM74, ZCCHC3, PRMT9, NBR1, PABPC5, CNOT3, RPL7AP73, AC145141.1, CNIH2, EXD1, NPIPB15,
RP11-420J11.1, OGFOD1P1, FSD1, MICU2, MTND4P30, IGHVII-28-2, GCNT1P3, CYP26B1, KRT18P17, NEURL1, STARD5, PSD, ARSA, HIVEP3, TERF1P4, GPANK1, RAB39A, PLCXD2, RP5-1187M17.10, CCDC154, FBXL4, ARPC4-TTLL3, RP11-325P15.2, ATG10, TNFRSF14,
FH, ZFR, DNAJC12, AC090958.5, TSPAN16, GAPDHP66, POLR3E, BRF2, DACH2, HNF1A, PLEKHG3, NRBP2, NAPEPLD, VSTM2L, AC009022.1, SYT3, FNBP1L, COX10, AC009060.1, MAD2L1BP, MSI2, IFIT1B, QDPR, TCEAL2, RP11-834C11.7
